Set: Erythema
Species: Homo sapiens
Database: Harmonizome dataset DisGeNET Gene-Disease Associations
Description: Redness of the skin, caused by hyperemia of the capillaries in the lower layers of the skin. (Human Phenotype Ontology, HP_0010783)
Link: https://www.disgenet.org/browser/0/1/0/C0747241
Set type: disease
Association: gene-disease associations curated from genetic association studies
Measurement: genetic association by data aggregation from genome-wide association and other genetic association studies

Genes (134):
- ABCB1 (ATP binding cassette subfamily B member 1)
- ACAD8 (acyl-CoA dehydrogenase family member 8)
- ACADS (acyl-CoA dehydrogenase short chain)
- ACCS (1-aminocyclopropane-1-carboxylate synthase homolog (inactive))
- ACSS2 (acyl-CoA synthetase short chain family member 2)
- ACTN4 (actinin alpha 4)
- ADA2 (adenosine deaminase 2)
- ADRB2 (adrenoceptor beta 2)
- ANXA1 (annexin A1)
- APOL1 (apolipoprotein L1)
- ARC (activity regulated cytoskeleton associated protein)
- BFAR (bifunctional apoptosis regulator)
- BRAF (B-Raf proto-oncogene, serine/threonine kinase)
- BTG3 (BTG anti-proliferation factor 3)
- BTNL2 (butyrophilin like 2)
- CALR (calreticulin)
- CCL3 (C-C motif chemokine ligand 3)
- CCL4 (C-C motif chemokine ligand 4)
- CCNH (cyclin H)
- CCR4 (C-C motif chemokine receptor 4)
- CD207 (CD207 molecule)
- CD40 (CD40 molecule)
- CD40LG (CD40 ligand)
- CD8B (CD8 subunit beta)
- CDCA5 (cell division cycle associated 5)
- CDK5R1 (cyclin dependent kinase 5 regulatory subunit 1)
- CDKN2A (cyclin dependent kinase inhibitor 2A)
- CDKN2B (cyclin dependent kinase inhibitor 2B)
- CDKN2D (cyclin dependent kinase inhibitor 2D)
- CDKN3 (cyclin dependent kinase inhibitor 3)
- CHP1 (calcineurin like EF-hand protein 1)
- CLCA2 (chloride channel accessory 2)
- CRP (C-reactive protein)
- CXCL1 (C-X-C motif chemokine ligand 1)
- CXCL10 (C-X-C motif chemokine ligand 10)
- CXCL11 (C-X-C motif chemokine ligand 11)
- CXCL13 (C-X-C motif chemokine ligand 13)
- CXCL8 (C-X-C motif chemokine ligand 8)
- CXCL9 (C-X-C motif chemokine ligand 9)
- CYP2C19 (cytochrome P450 family 2 subfamily C member 19)
- DCTN3 (dynactin subunit 3)
- DPPA3 (developmental pluripotency associated 3)
- DSP (desmoplakin)
- DYNC1H1 (dynein cytoplasmic 1 heavy chain 1)
- EPHA5 (EPH receptor A5)
- EPO (erythropoietin)
- ESR1 (estrogen receptor 1)
- EVA1C (eva-1 homolog C)
- F9 (coagulation factor IX)
- FCN2 (ficolin 2)
- FLNB (filamin B)
- FLVCR1 (FLVCR choline and heme transporter 1)
- FOLR1 (folate receptor alpha)
- FOLR2 (folate receptor beta)
- GCHFR (GTP cyclohydrolase I feedback regulator)
- GNAO1 (G protein subunit alpha o1)
- GPR162 (G protein-coupled receptor 162)
- GSTK1 (glutathione S-transferase kappa 1)
- HLA-A (major histocompatibility complex, class I, A)
- HLA-B (major histocompatibility complex, class I, B)
- HLA-DQB1 (major histocompatibility complex, class II, DQ beta 1)
- HLA-DQB2 (major histocompatibility complex, class II, DQ beta 2)
- HLA-DRB1 (major histocompatibility complex, class II, DR beta 1)
- HNRNPD (heterogeneous nuclear ribonucleoprotein D)
- HPGDS (hematopoietic prostaglandin D synthase)
- HSPG2 (heparan sulfate proteoglycan 2)
- HUNK (hormonally up-regulated Neu-associated kinase)
- IFNG (interferon gamma)
- IL10 (interleukin 10)
- IL12A (interleukin 12A)
- IL17A (interleukin 17A)
- IL1B (interleukin 1 beta)
- IL2 (interleukin 2)
- IL22 (interleukin 22)
- IL23A (interleukin 23 subunit alpha)
- IL4 (interleukin 4)
- IL6 (interleukin 6)
- INSRR (insulin receptor related receptor)
- ITGAL (integrin subunit alpha L)
- ITGB3 (integrin subunit beta 3)
- IVNS1ABP (influenza virus NS1A binding protein)
- LOC105375355
- LRIT1 (leucine rich repeat, Ig-like and transmembrane domains 1)
- LTA (lymphotoxin alpha)
- LY75 (lymphocyte antigen 75)
- MAGI1 (membrane associated guanylate kinase, WW and PDZ domain containing 1)
- MASP2 (MBL associated serine protease 2)
- MIF (macrophage migration inhibitory factor)
- MMP10 (matrix metallopeptidase 10)
- MMP2 (matrix metallopeptidase 2)
- MMP9 (matrix metallopeptidase 9)
- MNAT1 (MNAT1 component of CDK activating kinase)
- NOD2 (nucleotide binding oligomerization domain containing 2)
- NOS3 (nitric oxide synthase 3)
- NR1H4 (nuclear receptor subfamily 1 group H member 4)
- NUP37 (nucleoporin 37)
- NXF1 (nuclear RNA export factor 1)
- PAM (peptidylglycine alpha-amidating monooxygenase)
- PHB2 (prohibitin 2)
- PLA2G15 (phospholipase A2 group XV)
- PRH1 (proline rich protein HaeIII subfamily 1)
- PRH2 (proline rich protein HaeIII subfamily 2)
- PSMB8 (proteasome 20S subunit beta 8)
- PTGER4 (prostaglandin E receptor 4)
- PTPN11 (protein tyrosine phosphatase non-receptor type 11)
- RBM38 (RNA binding motif protein 38)
- RBM45 (RNA binding motif protein 45)
- REG1A (regenerating family member 1 alpha)
- SEC14L2 (SEC14 like lipid binding 2)
- SELE (selectin E)
- SELPLG (selectin P ligand)
- SERPINA5 (serpin family A member 5)
- SERPING1 (serpin family G member 1)
- SHCBP1 (SHC binding and spindle associated 1)
- SLCO6A1 (solute carrier organic anion transporter family member 6A1)
- SMUG1 (single-strand-selective monofunctional uracil-DNA glycosylase 1)
- SOCS5 (suppressor of cytokine signaling 5)
- SSB (small RNA binding exonuclease protection factor La)
- STAT5A (signal transducer and activator of transcription 5A)
- TBC1D9 (TBC1 domain family member 9)
- TBPL1 (TATA-box binding protein like 1)
- TG (thyroglobulin)
- TGFB1 (transforming growth factor beta 1)
- TLR1 (toll like receptor 1)
- TNF (tumor necrosis factor)
- TP53 (tumor protein p53)
- TRIM21 (tripartite motif containing 21)
- TSPYL2 (TSPY like 2)
- TUBA1C (tubulin alpha 1c)
- UBXN2B (UBX domain protein 2B)
- USO1 (USO1 vesicle transport factor)
- VDR (vitamin D receptor)
- VEGFA (vascular endothelial growth factor A)
- XIAP (X-linked inhibitor of apoptosis)
